Noonan syndrome 9
Rattus norvegicus, Alliance of Genome Resources disease annotations

A Noonan syndrome that has material basis in heterozygous mutation in the SOS2 gene on chromosome 14q21.

Identifier: DOID:0060587
Synonyms: NS9; SOS2-RELATED CONDITION
Parent terms: is a autosomal dominant disease; is a Noonan syndrome
Evidence codes: IEA electronic annotation

Associated genes (1):
- Sos2 (SOS Ras/Rho guanine nucleotide exchange factor 2): implicated via orthology, IEA based on SOS2 (Hsa)
